sensitive to zinc starvation
Schizosaccharomyces pombe, PomBase single-locus phenotype annotations

A cell phenotype observed in the vegetative growth phase of the life cycle in which cells show increased sensitivity to zinc starvation.

Identifier: FYPO:0001533
Synonyms: decreased growth during cellular response to zinc starvation; decreased vegetative cell population growth during cellular response to zinc starvation; hypersensitive to zinc starvation; sensitive to zinc depletion; sensitive to zinc deprivation; sensitive to zinc ion starvation
Parent terms: is a sensitive to stress during vegetative growth

Genes whose perturbation gives this phenotype (2):
- zrt1 (high-affinity Zn(2+) transporter Zrt1): zrt1delta (deletion, cell growth assay) PMID:18203864; zrt1delta (deletion, cell growth assay) PMID:18637840
- zhf1 (ER zinc importer, CDF family, Zhf1): zhf1delta (deletion, cell growth assay) PMID:12050156; zhf1-537 (partial_amino_acid_deletion, Not assayed or wild type, cell growth assay) PMID:12050156
